# Sandestig-Stefanova syndrome

Organism: Xenopus laevis
Source: Alliance of Genome Resources disease annotations
Evidence codes: IEA electronic annotation

A syndrome that is characterized by microcephaly, trigonocephaly, congenital cataracts, microphthalmia, facial findings, camptodactyly, periventricular white matter loss, thin corpus callosum, delayed myelination, and poor prognosis and that has material basis in homozygous mutation in the NUP188 gene on chromosome 9q34.

Associated genes (1):
- nup188.S (nucleoporin 188kDa S homeolog): implicated via orthology, IEA based on NUP188 (Hsa)

Identifier: DOID:0081272
Synonyms: SANDSTEF
Parent terms: is a autosomal recessive disease; is a syndrome; is a Congenital, Hereditary, and Neonatal Diseases and Abnormalities
